# abnormal igm level

Organism: Mus musculus (genes given as human orthologs)
Source: Harmonizome dataset MPO Gene-Phenotype Associations
Set type: phenotype
Association: gene-phenotype associations from phenotyping studies of knockout mice
Measurement: association by various assays depending on phenotype

deviation from the normal levels of immunoglobulin class M level (Mammalian Phenotype Ontology, MP_0020180)

Genes (174):
RAG2 APOE HLA-DQB1 CD72 B2M BCL10 CD81 TLR7 PLCG2 RO60 VAV2 PRKDC BACH2 SH3BP2 HOXC4 PRKCB MARK2 PITX3 UNG MAP4K3 IL6ST GADD45A TANK MAP3K14 MAN2A1
AICDA FYN GIMAP1-GIMAP5 IKZF3 NFKB1 SAMSN1 NFE2L2 IFNG BATF MAVS IL5RA DOK1 RUVBL2 BCL2L11 GNAI2 TNFRSF21 CYLD DOCK8 CCDC171 BTK ZNF318 POU2AF1 CR2 IL17A TNFRSF13B
NFKBIE PKN1 NEDD4 DLK1 IL13 PTPN6 WIPF1 FCER2 LTB CXCR4 CARD11 JCHAIN EBF1 SASH3 TNFSF13B NIPAL3 COMMD3-BMI1 NHEJ1 SHARPIN C1QBP TNF SIGLEC10 CD22 DKK3 ZC3H12A
TNFSF13 RELB ARID3A JAK1 SPIB FCMR ATP11C HDAC6 SPPL2A CD69 POLQ ZEB1 FNIP1 RAG1 CD28 NFKBID CD4 IRF4 PDCD1LG2 MIR150 IL4 PTTG1 RFX5 LCK LIG4
FOXP3 NPY1R SIGLEC1 FCGR2B MALT1 IL15 ITGB2 SFN TNFRSF13C PIK3AP1 CCR6 LTA RGS13 BCL6 GAPT LYN CD79B DBNL TNIP1 MIR155 MTOR FASLG LAT XRCC6 PIK3C2A
DAPP1 BIRC3 SKAP2 PTPN22 PLCL2 BLM RNF128 LY86 PTGS2 BLNK CD83 INPP5D POU2F2 ARHGEF1 SH2D1A FLT3LG IL2RG NFKB2 IGHM PRKCD CTSS ICOSLG TCIRG1 PPARG CD36
LAMA2 SYK HRH1 PRKD2 CIITA WAS CD74 STAT6 CD40 REL BANK1 CD19 NFATC1 ASH1L SIAE CD79A GABPB2 PIK3CD HR FAS TLR8 TRAF5 SH2D3C SPI1

Link: http://www.informatics.jax.org/searches/Phat.cgi?id=MP:0020180
